Gene list: vamp4
Species: Homo sapiens
Database: Harmonizome dataset GeneRIF Biological Term Annotations
Description: vesicle-associated membrane protein 4. Synaptobrevins/VAMPs, syntaxins, and the 25-kD synaptosomal-associated protein SNAP25 are the main components of a protein complex involved in the docking and/or fusion of synaptic vesicles with the presynaptic membrane. The protein encoded by this gene is a member of the vesicle-associated membrane protein (VAMP)/synaptobrevin family. This protein may play a role in trans-Golgi network-to-endosome transport. [provided by RefSeq, Jul 2008] (NCBI Entrez Gene Database, 8674)
Set type: biological term
Association: gene-biological term associations from literature-supported statements describing functions of genes
Measurement: association by literature curation

Genes (7):
ATP11B, PICALM, STX16, STX6, VAMP4, VAMP7, VTI1A
